Organism: Homo sapiens
Source: Enrichr library BioPlex 2017
Set type: proteins that physically interact with the named protein or belong to its complex
Resource: http://bioplex.hms.harvard.edu/

Genes (14):
- TNF (tumor necrosis factor)
- SLC15A1 (solute carrier family 15 member 1)
- TMEM52B (transmembrane protein 52B)
- SPATA19 (spermatogenesis associated 19)
- NFATC2IP (nuclear factor of activated T cells 2 interacting protein)
- SRPRB (SRP receptor subunit beta)
- LAMP2 (lysosome associated membrane protein 2)
- NEDD9 (neural precursor cell expressed, developmentally down-regulated 9)
- LGALS7 (galectin 7)
- UBB (ubiquitin B)
- ENPP7 (ectonucleotide pyrophosphatase/phosphodiesterase 7)
- RELL2 (RELT like 2)
- RAC1 (Rac family small GTPase 1)
- IL20RA (interleukin 20 receptor subunit alpha)

Gene list: RHEB
